regulation of transcription-coupled nucleotide-excision repair (GO:0090262)
Homo sapiens, miEAA, GO Annotations indirect mature

microRNAs (23):
- hsa-miR-1261
- hsa-miR-144-3p
- hsa-miR-186-5p
- hsa-miR-2276-3p
- hsa-miR-26b-5p
- hsa-miR-3133
- hsa-miR-3688-3p
- hsa-miR-380-5p
- hsa-miR-4645-3p
- hsa-miR-4653-3p
- hsa-miR-4772-3p
- hsa-miR-4789-5p
- hsa-miR-4790-3p
- hsa-miR-4802-5p
- hsa-miR-521
- hsa-miR-544a
- hsa-miR-563
- hsa-miR-6077
- hsa-miR-6514-5p
- hsa-miR-6738-3p
- hsa-miR-7-5p
- hsa-miR-758-5p
- hsa-miR-7852-3p
